Organism: Homo sapiens
Source: miEAA, miRTarBase mature

microRNAs (5):
hsa-miR-122-5p hsa-miR-26a-5p hsa-miR-26b-5p hsa-miR-34a-5p hsa-miR-455-3p

microRNA set: FUT8
